Organism: Canis lupus familiaris
Source: Gene Ontology annotations
Aspect: biological process
Evidence codes: IEA electronic annotation

Genes annotated directly (2):
- BDNF (brain derived neurotrophic factor): involved in, IEA
- NPR2 (natriuretic peptide receptor 2): involved in, IEA

Further genes annotated to more specific terms (1):
COBL

GO term: collateral sprouting
The process in which outgrowths develop from the shafts of existing axons.
Identifier: GO:0048668
Parent terms: is a developmental cell growth; is a developmental growth involved in morphogenesis; part of axonogenesis
Child terms with annotated genes: collateral sprouting in absence of injury (1)
